ubiquitin binding (GO:0043130)
Danio rerio, FishEnrichr library GO Molecular Function 2018

Set type: genes annotated to a Gene Ontology molecular function

Genes (32):
plaa, rnf168, ilrun, cks1b, ube2nb, dnaaf10, aup1, rae1, usp13, wdr48a, ubap1, ubap1la, usp16, rad23ab, adrm1, nploc4, nsfl1c, otub1a, wdr48b, bub3, ubap1lb, vps36, rad23aa, rad23b, ubxn2a,
otub1b, cks2, LOC100534785, sharpin, tollip, ubxn11, shrprbck1r
